Human Inh L1 PAX6 MIR101-1
Homo sapiens, Enrichr library Allen Brain Atlas 10x scRNA 2021

Set type: marker genes of a cell type
Resource: https://portal.brain-map.org/

Up-regulated or higher (44):
AK3 AMOTL1 CACNA1B CDH4 CNTLN COL16A1 CRTAP DDR2 DENND2A DHRSX DNAJC15 EFNB2 FRMPD3 GABRG2 HOMER2 HS6ST2 IL6ST IRF2BP2 LAPTM4B LGR4 LINC00472 LNCBRM LOC101929095 LOC646762 LPIN2
MIR9-1HG MTMR6 NR2F1 PELI2 POT1-AS1 PRDM5 RAB37 SDK2 SLC1A1 SLC29A4 SLC7A2 SRSF1 TLE2 TRDMT1 TRIM24 UBE2Q2 UBE2QL1 WDR41 ZNF540

Down-regulated or lower (31):
PRKCB CACNA2D1 LRRC8B HS6ST3 PAK5 LIMCH1 KLHL32 SGSM1 MTUS2 KCNMA1 ASTN2 DLG1 NR3C1 EML6 SYBU CNTN4 TMEM132D KCNMB2 RBMS1 PEX5L PAM PDE10A AGO2 SLC12A5 LRRTM3
CACNA1A PLXNA4 LRRC8C SLC24A2 OSBPL6 EVI5
